# 3'-nucleotidase activity

Organism: Mus musculus
Source: Gene Ontology annotations
Aspect: molecular function
Evidence codes: IBA biological aspect of ancestor; IDA direct assay; IEA electronic annotation; ISO sequence orthology; ISS sequence or structural similarity

Catalysis of the reaction: a 3'-ribonucleotide + H2O = a ribonucleoside + phosphate.

Genes annotated directly (3):
- Bpnt2 (3'(2'), 5'-bisphosphate nucleotidase 2): enables, IDA PMID:18695242; IBA
- Nt5c (5',3'-nucleotidase, cytosolic): enables, IDA PMID:10681516; IEA
- Nt5m (5',3'-nucleotidase, mitochondrial): enables, ISS; IEA; ISO

Identifier: GO:0008254
Synonyms: 3' nucleotidase activity
Parent terms: is a nucleotidase activity
